DisGeNET Gene-Disease Associations
Organism: Homo sapiens
Source: Harmonizome
Gene-disease associations sourced from curated repositories, GWAS catalogues, animal models and the scientific literature

Hypotension: KNG1
  Blood pressure that is abnormally low. (Experimental Factor Ontology, EFO_0005251)
Unicoronal Craniosynostosis: FGFR2, MSX2
Fear Of Heights: MAOA, OPN1SW, TNC
Riboflavin Deficiency: APOB, GSR, MTHFR, SLC52A1, SLC52A3
Caroli Disease Isolated: PKHD1
Congenital Vitreous Anomaly: COL2A1
Seizures In The Newborn, Refractory: KCNQ2, SCN2A
Autosomal Aneuploidy: CDKN2A
Mixed Epithelial/Mesenchymal Metaplastic Breast Carcinoma: KDM2B
Gangliosidosis Gm4: GLB1, TMPPE
Idiopathic Membranous Glomerulopathy: TRPC6
Ovotesticular Differences Of Sex Development: DMRT1, ESR2, NR5A1, SOX8, SOX9, SRY
Chondroblastic Osteosarcoma: IDH1, SOX9, STMN1
Acquired Pectus Carinatum: ACOX1, AKR1A1, AVP, ELAVL2, SCP2
Gastric Carcinoma With Lymphoid Stroma: CD274, CDKN1A, PDLIM7, TP53
Thyroid Angiosarcoma: MT-CO2, PTGS2, TG
  A thyroid sarcoma and angiosarcoma that results_in a high prevalence of iodine-deficient goiter. (Human Disease Ontology, DOID_4514)
Streptococcal Infection Of Skin: PLG
Hypo Hdl Cholesterolaemia: ADH1B, ALDH2, APOA5, APOE, BTN2A1, ZNF77
Mediastinal Paraganglioma: CALM1, CALM2, CALM3, CAMKMT, KRIT1
Neutral Lipid Storage Disease With Myopathy: ABHD5, ETFA, ETFB, ETFDH, PNPLA2, SLC22A5
Gastroenteritis, Transmissible, Of Swine: ATP1A1
Idiopathic Gynecomastia: MT-CO2, CYP19A1, ESR1, PGR, PTGS2
Opposable Triphalangeal Thumb: LMBR1
  A form of triphalangeal thumb that can be placed opposite the fingers of the same hand. (Human Phenotype Ontology, HP_0005866)
Pectoralis Amyotrophy: CAPN3
Maternal Hypothyroidism: BDNF
Gene Genetic Abnormality: MALT1
Glutathione Peroxidase Deficiency, Hemolytic Anemia Possibly Due To: GPX1
Nonrheumatic Aortic (Valve) Stenosis: IL1A, IL1B, IL33, SPP1
Constitutional Obesity: BRD2, MC4R, POMC, SLC2A1, SLCO4C1, TBC1D1
Parosteal Osteosarcoma: CDK4, GNAS, IGF1, IGF2, IMP3, MDM2
